Organism: Mus musculus
Source: RegNetwork

Targets (61):
Ccser2, Slc16a6, Sec24c, Dnajc13, Glcci1, Cdk8, Slc6a6, Sp4, Mga, Ptgr3, Mtor, Tmem154, Pnn, Rybp, Kpnb1, Rnf220, Adam23, Pigb, Mllt3, App, Ubp1, Nr3c1, Csnk1g1, Sin3a, Zfp608,
Tanc2, Pcgf2, Spag11b, Tmtc2, Celf2, Lhx9, Dscam, Bcas1, Zfp827, Spmip6, Rc3h2, Tbr1, Col24a1, Stag2, Efnb2, Phip, Fndc3b, Stx16, Zfand3, Map4k3, Med13l, Sppl3, Seh1l, Larp4, Pdrg1,
Dlg1, Cxxc4, Dmrt3, Tnrc6b, Bptf, Foxd1, Ostm1, Hmga2, Zbtb4, Eif5a2, Ralgps1

Regulator: mmu-miR-669d-5p
